bone growth
Bos taurus, Gene Ontology annotations

The increase in size or mass of a bone that contributes to the shaping of that bone.

Identifier: GO:0098868
Parent terms: is a organ growth; part of bone development
Child terms with annotated genes: endochondral bone growth (7)
Aspect: biological process
Evidence codes: IEA electronic annotation; ISS sequence or structural similarity

Genes annotated directly (2):
- LEP (leptin): involved in, IEA; ISS
- LEPR (leptin receptor): involved in, IEA

Further genes annotated to more specific terms (7):
- CER1 (cerberus 1, DAN family BMP antagonist)
- NPPC (natriuretic peptide C)
- ATF2 (activating transcription factor 2)
- RARG (retinoic acid receptor gamma)
- ANXA6 (annexin A6)
- EVC (EvC ciliary complex subunit 1)
- DDR2 (discoidin domain receptor tyrosine kinase 2)
